Cell type: Central memory T cell, Blood, Chronic lymphocytic leukemia
Species: Homo sapiens
Database: CellMarker 2.0
Cell Ontology: CL:0000813
Papers: Multiparametric analysis of CD8 + T cell compartment phenotype in chronic lymphocytic leukemia reveals a signature associated with progression toward therapy. Oncoimmunology 2019 (PMID 30906665)
Tissue: Blood
Condition: Chronic lymphocytic leukemia

Marker genes (4):
- CD45RA: experiment (PMID 30906665)
- CCR7 (C-C motif chemokine receptor 7): experiment (PMID 30906665)
- CD27 (CD27 molecule): experiment (PMID 30906665)
- CD45RO: experiment (PMID 30906665)
